Set: phosphate ion transmembrane transport
Species: Homo sapiens
Database: Harmonizome dataset GO Biological Process Annotations
Description: The directed movement of phosphate across a membrane by means of some agent such as a transporter or pore. (Gene Ontology, GO_0035435)
Link: http://amigo.geneontology.org/amigo/term/GO:0035435
Set type: biological process
Association: gene-biological process associations from curated gene annotations
Measurement: association by literature curation

Genes (12):
ADAMTS8 ANKH SLC17A1 SLC17A2 SLC17A3 SLC17A4 SLC17A7 SLC20A1 SLC20A2 SLC25A3 SLC34A2 SLC34A3
